# ICD10:C840

Organism: Homo sapiens
Source: DISEASES (Jensen lab), knowledge channel; confidence from 1 to 5

Genes annotated directly (5):
- ACTB (actin beta): confidence 2, AmyCo
- ACTG1 (actin gamma 1): confidence 2, AmyCo
- KRT1 (keratin 1): confidence 3, AmyCo
- KRT14 (keratin 14): confidence 3, AmyCo
- KRT5 (keratin 5): confidence 3, AmyCo
